Organism: Homo sapiens
Source: Enrichr library BioPlex 2017
Set type: proteins that physically interact with the named protein or belong to its complex
Resource: http://bioplex.hms.harvard.edu/

Genes (18):
CPLX3 TBC1D22B FTH1 L2HGDH FCRL5 NPPA CDK15 LACC1 DUSP21 DNAAF19 ZIC1 MMRN1 IL31RA KIF3A AIRE HSF2 FCF1 FBXL4

Gene set: ACPP
